CHROMATIN MODIFICATION AND TRANSCRIPTIONAL REGULATION 2
Homo sapiens, Enrichr library CM4AI U2OS Protein Localization Assemblies

Set type: subunits of a protein complex or assembly
Resource: https://cm4ai.org/

Genes (23):
KAT7 ING3 ACTR6 YEATS4 EP400 PPM1G KAT5 MRFAP1 EPC1 KCTD15 DMAP1 EME1 ANP32E MBTD1 ZNHIT1 RUVBL1 BRD8 ING4 PALB2 EPC2 MORF4L2 MRGBP CFDP1
